Organism: Homo sapiens
Source: MSigDB 2026.2.Hs, GO biological process

Members (6):
- CYBRD1 (cytochrome b reductase 1)
- IFNG (interferon gamma)
- ISCU (iron-sulfur cluster assembly enzyme)
- LCN2 (lipocalin 2)
- MIR210 (microRNA 210)
- SLC39A8 (solute carrier family 39 member 8)

Gene set: GOBP_IRON_ION_IMPORT_ACROSS_PLASMA_MEMBRANE
iron ion import across plasma membrane
Exact source: GO:0098711
